Kinase: CAMKK1 (calcium/calmodulin dependent protein kinase kinase 1)
Species: Homo sapiens
Database: KEA3, PhosD.All library
Content: substrates predicted by PhosD

Predicted substrates (257):
LYN, POT1, DOCK9, RPA3, TOPORS, SH3KBP1, EGFR, TRAF4, RIPK2, EHMT2, NOTCH1, NTPCR, PPP1CB, NEBL, PRKACA, LASP1, RFC4, HCK, EWSR1, NSD2, APPL2, MDM4, PSMC3, SMAD2, PSMA3,
HDAC6, BRSK1, RNF111, SAFB, MNAT1, NFKB1, PSMC5, SMAD3, CAMKK1, PRKD1, PPP5C, RNF185, VAV1, SRSF1, PPP2CA, HDAC2, MAP3K5, ELAVL1, PML, RUVBL1, EEF2K, SRPK1, AKT1, SIK2, PLEKHA4,
TOMM34, CHEK1, TRAF2, STK11, SMG1, BIN1, PRKAA1, TNIK, CDKN2A, LRSAM1, BCORL1, FHL2, NONO, BCL3, LIMS1, RIGI, LIG4, TRIM28, MAP3K3, SGK1, PSMC3IP, SNRK, PLCG1, CDK2, SGTA,
SFPQ, CDK20, TOMM70, RUVBL2, CCNF, HDAC4, RNF2, PSMA7, ENAH, MKRN3, PPP1CC, PSMC4, CDC27, BMPR2, PXN, IRS4, NEDD9, CDC16, PTK2B, CSK, RIOK3, CDK18, CTTN, GPS1, MAPK8,
MCRS1, COPS2, CBLB, CDK7, PRKAA2, FKBP8, CAMK1D, TRAF3, RFX3, TARDBP, PSMA5, PACSIN3, VAV2, PIK3R1, E2F1, IRF7, TRIP6, PSMC2, CAMK4, ABI1, CUL1, PPP1CA, MAP3K1, BARD1, NEK6,
BRSK2, HLCS, PHLPP1, EPB41, SRSF6, CSNK1A1, DPF2, LATS1, MAP3K7, YBX1, HDAC5, WNK1, PSMA2, PPP3CA, MAP3K14, ECT2, RPS11, CAMK1, VAV3, NFKB2, TRIM21, CHD3, PUF60, STIP1, NUAK1,
HDAC3, SRSF3, GRB2, ETS1, RIPK3, RFC5, POLR2H, STAP1, FOXO1, RPA1, MARK4, MAPK9, SHC1, PSMA4, PPP1R13L, PPP1R12A, ZNF638, LCK, SRPK2, PSMC6, SIK1, MARK1, HDAC7, FHL3, HDAC1,
HIPK3, E2F3, RCHY1, CSNK2A1, E2F4, PSMD6, APPL1, TRAF6, PSMD10, NUAK2, TBK1, TES, PPARGC1A, AURKA, MATR3, BRCA1, MARK2, ULK1, GSK3A, KDM1A, XIAP, CSNK2A2, ATM, CHEK2, CDK9,
RBX1, RBM8A, AURKB, E2F2, RPA2, MELK, TRIM46, RPS6KA1, TRIM55, ANKRD28, NFKBIE, BCAR1, PSMC1, ITSN1, CFTR, PA2G4, TRIM63, RPAP3, FYN, PLK1, COP1, ABL1, FKBP5, CLK1, MTOR,
MCM7, PSPC1, RBM48, RAF1, PSMD11, IKBKE, DNM2, PRKD2, SRC, GSK3B, VASP, TAB2, SMAD4, PSMA1, IRF5, CDK1, FOXA1, BMI1, NCK1, CDK4, MAPK1, FHL1, CUL3, VCP, MARK3,
G3BP1, IRF3, CRK, TTN, MDC1, MAPK3, LRRK2
